spinal cord dorsal/ventral patterning
Danio rerio, ZFIN single-gene phenotypes, by affected structure or process

The process that regulates the coordinated growth and differentiation that establishes the non-random dorsal-ventral spatial arrangement of the spinal cord.

Identifier: GO:0021513
Synonyms: spinal cord dorsal-ventral patterning; spinal cord dorsoventral patterning
Parent terms: is a dorsal/ventral pattern formation; part of spinal cord patterning
Child terms with annotated genes: ventral spinal cord interneuron fate commitment (4)
Aspect: biological process

Genes whose perturbation gives this phenotype (2):
- boc (BOC cell adhesion associated, oncogene regulated): (process quality) vu17Tg + MO1-boc ZDB-PUB-101201-47
- gli3 (GLI family zinc finger 3): (process quality) WT + MO1-gli3 + MO2-gli3 ZDB-PUB-081217-8

Further genes annotated to more specific terms (4):
evx1, evx2, mib1, prdm12b
